# negative regulation of extrinsic apoptotic signaling pathway via death domain receptors

Organism: Bos taurus
Source: Gene Ontology annotations
Aspect: biological process
Evidence codes: IBA biological aspect of ancestor; IEA electronic annotation; IMP mutant phenotype; ISS sequence or structural similarity

Any process that stops, prevents or reduces the frequency, rate or extent of extrinsic apoptotic signaling pathway via death domain receptors.

Genes annotated directly (5):
- FAIM2 (Fas apoptotic inhibitory molecule 2): involved in, IBA
- NOS3 (nitric oxide synthase 3): involved in, IMP PMID:11085984
- RNF34 (ring finger protein 34): involved in, IEA; ISS; IBA
- FAIM (Fas apoptotic inhibitory molecule): involved in, IBA
- GRINA (glutamate ionotropic receptor NMDA type subunit associated protein 1): involved in, IBA

Genes annotated directly: involved in, IEA (6):
BRCA1, HMOX1, GSK3B, FGG, TNFAIP3, GPX1

Further genes annotated to more specific terms (1):
PARK7

Identifier: GO:1902042
Synonyms: down regulation of extrinsic apoptotic signaling pathway via death domain receptors; down-regulation of extrinsic apoptotic signaling pathway via death domain receptors; downregulation of extrinsic apoptotic signaling pathway via death domain receptors
Parent terms: is a regulation of extrinsic apoptotic signaling pathway via death domain receptors; is a negative regulation of extrinsic apoptotic signaling pathway
Regulates: negatively regulates extrinsic apoptotic signaling pathway via death domain receptors
Child terms with annotated genes: negative regulation of TRAIL-activated apoptotic signaling pathway (1)
